mitochondrial autophagy pathway
Rattus norvegicus, Rat Genome Database Pathway Ontology annotations

Damage to mitochondria will promote mitophagy, the mitochondrial autophagy pathway. It exhibits features common to macroautophagy or the regular autophagy, and also features that are distinct. Under more sustained stress, the cell will promote apoptosis. Translocation of cardiolipin, the signature phospholipid of the mitochondrial inner membrane, to the outer membrane, provides a signal of mitochondrial dysfunction.

Identifier: PW:0001842
Parent terms: is a cellular autophagy pathway; part of mitochondria homeostasis pathway
Child terms with annotated genes: altered mitochondrial autophagy pathway (2)
Evidence codes: ISO sequence orthology

Genes annotated directly (23):
- Bnip3l (BCL2 interacting protein 3 like): ISO PMID:23065344; ISO PMID:25840011
- Csnk2b (casein kinase 2 beta): ISO PMID:25840011
- Atxn3 (ataxin 3): ISO PMID:25995186
- Parl (presenilin associated, rhomboid-like): ISO PMID:25526784
- Optn (optineurin): ISO PMID:25995186
- Usp30 (ubiquitin specific peptidase 30): ISO PMID:25995186
- Fundc1 (FUN14 domain containing 1): ISO PMID:25840011
- Becn1 (beclin 1): ISO PMID:23065344
- Pgam5 (PGAM family member 5, mitochondrial serine/threonine protein phosphatase): ISO PMID:25840011
- Atg7 (autophagy related 7): ISO PMID:25840011
- Ube2l3 (ubiquitin-conjugating enzyme E2L 3): ISO PMID:25995186
- Prkn (parkin RBR E3 ubiquitin protein ligase): ISO PMID:23065344; ISO PMID:25840011; ISO PMID:25995186
- Tomm7 (translocase of outer mitochondrial membrane 7): ISO PMID:25526784
- Bnip3 (BCL2 interacting protein 3): ISO PMID:23065344; ISO PMID:25840011
- Usp8 (ubiquitin specific peptidase 8): ISO PMID:25995186
- Csnk2a1 (casein kinase 2 alpha 1): ISO PMID:25840011
- Sqstm1 (sequestosome 1): ISO PMID:23065344; ISO PMID:25995186
- Src (SRC proto-oncogene, non-receptor tyrosine kinase): ISO PMID:25840011
- Pink1 (PTEN induced kinase 1): ISO PMID:23065344; ISO PMID:25840011; ISO PMID:25995186
- Csnk2a2 (casein kinase 2 alpha 2): ISO PMID:25840011
- Ambra1 (autophagy and beclin 1 regulator 1): ISO PMID:23065344
- Usp15 (ubiquitin specific peptidase 15): ISO PMID:25995186
- Ulk1 (unc-51 like autophagy activating kinase 1): ISO PMID:25840011
